# tRNA (guanosine(34)-2'-O-ribose)-methyltransferase activity

Organism: Caenorhabditis elegans
Source: Gene Ontology annotations
Aspect: molecular function
Evidence codes: IBA biological aspect of ancestor; ISS sequence or structural similarity

Catalysis of the reaction: guanosine(34) in tRNA + S-adenosyl-L-methionine = 2'-O-methylguanosine(34) in tRNA + H+ + S-adenosyl-L-homocysteine.

Genes annotated directly (1):
- R74.7 (Putative tRNA (cytidine(32)/guanosine(34)-2'-O)-methyltransferase): enables, ISS; IBA

Identifier: GO:0106340
Synonyms: tRNA (guanosine(34)-2'-O)-methyltransferase activity
Parent terms: is a tRNA (guanine) methyltransferase activity
